Relations of Homo sapiens CLMP in curated interaction databases, through Pathway Commons

CLMP interacts with BRD1 (BioGRID) [PMID 31753913]; IP6K1 (IntAct/BioGRID) [PMID 28514442, 33961781]; KIDINS220 (IntAct/BioGRID) [PMID 28514442, 33961781]; KIF14 (IntAct/BioGRID) [PMID 28514442, 33961781]; LCN2 (IntAct/BioGRID) [PMID 32296183]; MLST8 (IntAct/BioGRID) [PMID 28514442, 33961781]; RRP1 (IntAct/BioGRID) [PMID 28514442]; UTP20 (IntAct/BioGRID) [PMID 28514442, 33961781].